# Chromosome 18

Organism: Rattus norvegicus
Source: miEAA, miRBase Chromosomes mature

microRNAs (22):
- rno-miR-1-5p
- rno-miR-122b
- rno-miR-664-3p
- rno-miR-378a-5p
- rno-miR-378a-3p
- rno-miR-133c
- rno-miR-3557-5p
- rno-miR-122-3p
- rno-miR-187-5p
- rno-miR-1949
- rno-miR-145-3p
- rno-miR-1-3p
- rno-miR-664-1-5p
- rno-miR-143-3p
- rno-miR-187-3p
- rno-miR-133a-3p
- rno-miR-3571
- rno-miR-145-5p
- rno-miR-133a-5p
- rno-miR-143-5p
- rno-miR-122-5p
- rno-miR-3557-3p
